# cytoskeletal regulatory protein binding

Organism: Drosophila melanogaster
Source: Gene Ontology annotations
Aspect: molecular function
Evidence codes: IPI physical interaction

Binding to a protein involved in modulating the reorganization of the cytoskeleton.

Genes annotated directly (1):
- mon2 (monensin sensitivity 2): enables, IPI with spir PMID:21610029

Identifier: GO:0005519
Parent terms: is a cytoskeletal protein binding
